leukotriene metabolic process
Canis lupus familiaris, Gene Ontology annotations

The chemical reactions and pathways involving leukotriene, a pharmacologically active substance derived from a polyunsaturated fatty acid, such as arachidonic acid.

Identifier: GO:0006691
Synonyms: leukotriene metabolism
Parent terms: is a icosanoid metabolic process
Child terms with annotated genes: leukotriene biosynthetic process (7); leukotriene catabolic process (1); leukotriene B4 metabolic process (1); leukotriene A4 metabolic process (1)
Aspect: biological process
Evidence codes: IEA electronic annotation

Genes annotated directly: involved in, IEA (7):
- LTA4H (leukotriene A4 hydrolase)
- MGST3 (microsomal glutathione S-transferase 3)
- ABCC10 (ATP binding cassette subfamily C member 10)
- MGST2 (microsomal glutathione S-transferase 2)
- DPEP2 (dipeptidase 2)
- ALOX5AP (arachidonate 5-lipoxygenase activating protein)
- LTC4S (leukotriene C4 synthase)

Further genes annotated to more specific terms (3):
- PTGR1 (prostaglandin reductase 1)
- ALOX5 (arachidonate 5-lipoxygenase)
- PRG3 (proteoglycan 3, pro eosinophil major basic protein 2)
